Organism: Homo sapiens
Source: miEAA, GO Annotations indirect mature

microRNAs (36):
hsa-miR-1178-5p hsa-miR-1224-3p hsa-miR-1249-5p hsa-miR-1260a hsa-miR-1260b hsa-miR-1264 hsa-miR-130b-5p hsa-miR-149-3p hsa-miR-3121-5p hsa-miR-3616-5p hsa-miR-3679-3p hsa-miR-4635 hsa-miR-4659a-3p hsa-miR-4659b-3p hsa-miR-4728-5p hsa-miR-4753-3p hsa-miR-4768-5p hsa-miR-511-5p hsa-miR-532-3p hsa-miR-5691 hsa-miR-573 hsa-miR-630 hsa-miR-6515-5p hsa-miR-6785-5p hsa-miR-6797-5p
hsa-miR-6805-3p hsa-miR-6817-3p hsa-miR-6825-5p hsa-miR-6830-3p hsa-miR-6833-3p hsa-miR-6873-3p hsa-miR-6875-3p hsa-miR-6883-5p hsa-miR-6885-3p hsa-miR-7110-3p hsa-miR-942-5p

microRNA set: negative regulation of macrophage migration (GO:1905522)
